autosomal recessive cutis laxa type III
Saccharomyces cerevisiae S288C, Alliance of Genome Resources disease annotations

A cutis laxa characterized by a progeria-like appearance, ophthalmologic abnormalities, large and late-closing fontanel, joint hyperlaxity, athetoid movements, hyperreflexia, growth retardation, intellectual deficit, developmental delay, corneal clouding, and cataract.

Identifier: DOID:0070143
Synonyms: corneal clouding, cutis laxa, mental retardation; cutis laxa, corneal clouding, and mental retardation; cutis laxa-corneal clouding-intellectual disability syndrome; De Barsy Moens Diercks syndrome; De Barsy syndrome; progeroid syndrome of De Barsy
Parent terms: is a intellectual disability; is a syndrome; is a Autosomal Recessive Cutis Laxa; is a Corneal Opacity
Child terms with annotated genes: autosomal recessive cutis laxa type IIIA (1); autosomal recessive cutis laxa type IIIB (1)
Evidence codes: IEA electronic annotation

Associated genes (1):
- PRO2 (glutamate-5-semialdehyde dehydrogenase): implicated via orthology, IEA based on ALDH18A1 (Hsa)

Further genes annotated to more specific terms (1):
PRO3
